# myosin complex

Organism: Dictyostelium discoideum
Source: Gene Ontology annotations
Aspect: cellular component
Evidence codes: IDA direct assay; IEA electronic annotation

A protein complex, formed of one or more myosin heavy chains plus associated light chains and other proteins, that functions as a molecular motor; uses the energy of ATP hydrolysis to move actin filaments or to move vesicles or other cargo on fixed actin filaments; has magnesium-ATPase activity and binds actin. Myosin classes are distinguished based on sequence features of the motor, or head, domain, but also have distinct tail regions that are believed to bind specific cargoes.

Genes annotated directly (1):
- mlcD (hypothetical protein): part of, IDA PMID:12826013

Genes annotated directly: part of, IEA (14):
DDB_G0268062, mhcA, myoA, myoB, myoC, myoD, myoE, myoF, myoG, myoH, myoI, myoJ, myoK, myoM

Further genes annotated to more specific terms (3):
- mlcE (essential myosin light chain)
- mlcB (myoB light chain)
- mlcR (Regulatory myosin light chain)

Identifier: GO:0016459
Parent terms: is a protein-containing complex; part of actin cytoskeleton
Child terms with annotated genes: myosin II complex (3); unconventional myosin complex (3)
